glucose-6-phosphate dehydrogenase activity
Danio rerio, Gene Ontology annotations

Catalysis of the reaction: D-glucose 6-phosphate + NADP+ = D-glucono-1,5-lactone 6-phosphate + NADPH + H+.

Identifier: GO:0004345
Synonyms: 6-phosphoglucose dehydrogenase activity; D-glucose 6-phosphate dehydrogenase activity; G6PDH; glucose 6-phosphate dehydrogenase (NADP) activity; glucose-6-phosphate 1-dehydrogenase activity; NADP-dependent glucose 6-phosphate dehydrogenase activity
Parent terms: is a oxidoreductase activity, acting on the CH-OH group of donors, NAD or NADP as acceptor
Aspect: molecular function
Evidence codes: IBA biological aspect of ancestor; IEA electronic annotation; IMP mutant phenotype

Genes annotated directly (2):
- g6pd (glucose-6-phosphate dehydrogenase): enables, IMP PMID:29317613; IEA; IBA
- h6pd (hexose-6-phosphate dehydrogenase/glucose 1-dehydrogenase): enables, IEA; IBA
